Relations of Homo sapiens SYCP2 in curated interaction databases, through Pathway Commons

SYCP2 interacts with APBA1 (HPRD) [PMID 12514209]; FHL5 (HPRD) [PMID 12493914]; GFI1B (HPRD) [PMID 16713569]; HORMAD2 (BioGRID) [PMID 30657449]; PAK4 (IntAct) [PMID 29100370]; PHAF1 (HPRD) [PMID 10846156]; SRPK2 (BioGRID) [PMID 26167880]; SYCP3 (BioGRID) [PMID 30657449]; XPO1 (HPRD) [PMID 12493914].
SYCP2 is in a complex with SYCE1 (IntAct) [PMID 14681455, 27142324, 34373646]; SYCE2 (IntAct) [PMID 14681455, 27142324, 34373646]; SYCE3 (IntAct) [PMID 14681455, 27142324, 34373646]; SYCP1 (IntAct) [PMID 14681455, 27142324, 34373646]; SYCP3 (IntAct) [PMID 14681455, 27142324, 34373646]; TEX12 (IntAct) [PMID 14681455, 27142324, 34373646].